# nephrotic syndrome type 11

Organism: Xenopus laevis
Source: Alliance of Genome Resources disease annotations
Evidence codes: IEA electronic annotation

A familial nephrotic syndrome characterized by onset in the first decade of life of steroid resistant progressive renal disease that has material basis in homozygous or compound heterozygous mutation in the NUP107 gene on chromosome 12q15.

Associated genes (1):
- nup107.S (nucleoporin 107kDa S homeolog): implicated via orthology, IEA based on NUP107 (Hsa)

Identifier: DOID:0080385
Synonyms: NPHS11
Parent terms: is a autosomal recessive disease; is a familial nephrotic syndrome
